Organism: Mus musculus
Source: miEAA, GO Annotations indirect mature

microRNAs (4):
- mmu-miR-188-3p
- mmu-miR-2183
- mmu-miR-3057-3p
- mmu-miR-568

microRNA set: kidney smooth muscle cell differentiation (GO:0072195)
